FAM210B
Homo sapiens, miEAA, miRTarBase mature

microRNAs (28):
- hsa-miR-122-5p
- hsa-miR-129-5p
- hsa-miR-143-5p
- hsa-miR-153-3p
- hsa-miR-2276-5p
- hsa-miR-24-3p
- hsa-miR-3135b
- hsa-miR-3650
- hsa-miR-3652
- hsa-miR-3680-3p
- hsa-miR-4284
- hsa-miR-4287
- hsa-miR-4328
- hsa-miR-4430
- hsa-miR-4469
- hsa-miR-448
- hsa-miR-450b-5p
- hsa-miR-4685-3p
- hsa-miR-504-3p
- hsa-miR-507
- hsa-miR-557
- hsa-miR-5698
- hsa-miR-642a-5p
- hsa-miR-6499-3p
- hsa-miR-6867-3p
- hsa-miR-6892-3p
- hsa-miR-7113-3p
- hsa-miR-8057
